Organism: Homo sapiens
Source: Enrichr library huMAP
Set type: proteins that physically interact with the named protein or belong to its complex
Resource: http://proteincomplexes.org/

Genes (12):
- ACTN4 (actinin alpha 4)
- COBL (cordon-bleu WH2 repeat protein)
- MYO1E (myosin IE)
- MYO5A (myosin VA)
- MYO5B (myosin VB)
- MYO5C (myosin VC)
- PLEKHG3 (pleckstrin homology and RhoGEF domain containing G3)
- SPECC1 (sperm antigen with calponin homology and coiled-coil domains 1)
- SPTBN1 (spectrin beta, non-erythrocytic 1)
- SSH2 (slingshot protein phosphatase 2)
- TES (testin LIM domain protein)
- TWF1 (twinfilin actin binding protein 1)

Gene set: BASP1
